Organism: Homo sapiens
Source: Harmonizome dataset Virus MINT Protein-Virus Interactions
Set type: virus
Association: protein-virus associations from curated protein interaction studies
Measurement: association by literature curation

Genes (14):
BAD, BAK1, BAX, BCL2L11, BID, CAPRIN1, CCL21, CCL25, CCL26, CCL28, G3BP1, HNRNPA2B1, PF4, UBE2L6

Set: Vaccinia virus (strain Western Reserve / WR)
